Organism: Homo sapiens
Source: Enrichr library Jensen TISSUES (part 4 of 6)
Set type: genes or proteins expressed in a tissue or cell type
Resource: http://tissues.jensenlab.org/

Genes, continued:
PIK3R2, LRFN2, UBE2D4, NMI, RAVER1, TMEM42, CTBP1, RIOX2, ZNF540, KDM4A, ZKSCAN3, GNAT2, SF3A2, MORC4, SLC25A4, FHOD1, GOSR2, INTS8, MAPRE1, TPGS2, AP1B1, SEZ6L2, AP2S1, PIK3R1, ZFAND4,
TP53BP1, USP13, TMEM150B, USP19, PLAAT5, DPM2, RAB3C, KIFAP3, ZNF746, ATPSCKMT, SH3BGRL3, PEBP4, S100A14, WDR55, CENATAC, ZNF615, CECR2, OGT, CCBE1, IGSF6, PRF1, TERF2IP, PRG4, LOC389603, ZNF195,
TMEM192, MNT, NUGGC, SCP2, UBLCP1, HPGDS, CISD2, CNST, DIDO1, KNL1, OSMR, PGAP4, EPCIP-AS1, SRCIN1, ULBP3, LRRC47, CHST8, ZNF804B, SPZ1, CHCHD6, ALG8, CNOT12, SH2D6, OSTM1, LMAN2L,
SEC24D, LGR6, KRTCAP3, COTL1, TMEM171, TMEM222, ZDHHC17, CWF19L1, UCK2, KLHL25, TMPRSS2, MN1, NAGK, CACNB3, LRRC66, PRKDC, TNFAIP3, ARTN, EFHD2, PNMA6A, ACOX3, ARL4D, FCHO2, NDNF, AOX1,
DISC1, FER, ZNF41, ZDBF2, CASTOR1, UBQLNL, RNGTT, EMC8, CTHRC1, SLCO2A1, ABCD2, CNTN6, TRMT13, ZBED10P, RSPO2, CASQ2, SAE1, PEX14, CORO7-PAM16, BCAS2, CHAD, FRG2, BBOX1, DHH, WDFY4,
RTKN, AKAP4, UCK1, KLF14, UNC119, CTC1, KLRB1, PPP1R3C, HNRNPLL, GLE1, ZMYM1, PTPRZ1, KCNS3, CLCN7, EDNRB, FAM174B, RPGR, GBP7, VASH1, HCN2, PNMA8B, ZNF674, MYO1D, NUP43, RAB13,
YWHAQ, GPR107, MYH15, E4F1, ITGB1, THSD7B, PNOC, LIFR, VPS8, ZNF653, PRKCZ, BTBD18, SIAE, HMGCS2, RTN1, ECE2, LOH12CR2, SERPINB4, ADPRHL1, THEMIS2, VAC14, PLA2G4D, CUL2, SAP30L, TSEN15,
SLC25A23, SMC6, MED1, DNMBP, IDH1, CNBP, MAP3K3, KBTBD7, CD81, CTCFL, ZBTB47, NSA2, ZBTB21, RPS6KC1, PDE8B, FKBP3, DDX3X, IL17REL, SMCO3, MCUR1, RTL6, PSRC1, YRDC, RAP2A, ADGRA3,
CYP3A4, MYD88, PXK, LYRM7, CSF2RB, IPCEF1, APLP2, ZFP82, ANKRD34B, CCDC144A, AKR1C1, GRAMD2A, CD69, MPP1, THAP6, KIF2A, MPZ, EXOC3-AS1, GNG10, F7, REXO2, STAB2, PLTP, SERINC2, TMEM253,
NDUFA7, RPS19, CCNB1IP1, TSPAN9, ZNF524, HARS1, DACH1, MTCP1, MTCH2, SUSD3, CHPF2, CD27, WIPI1, LENG8, ATP8B4, ZNF407, ARSH, HHIP, NUDCD3, CLSTN3, PANK3, CMSS1, JUN, LST1, GPR61,
PLEKHG4, CELF1, CCND2, TCEAL9, IL17RE, TOMM20, CFAP46, COL24A1, FAM228B, ZNF335, ZNF468, BIRC6, POMP, CCDC141, IL17RA, HLA-DRA, BLM, PGLYRP2, UST, ZDHHC11, MPHOSPH6, PTAR1, STX3, ALPP, ZNF675,
GLIS3, TM2D2, RDX, CETN1, H7C2C1, LRRC20, STAM, CIT, TMX1, OGFOD1, LAMB4, MINDY3, ARHGEF6, ARFGAP3, AHI1, NUDT6, RNF121, AMPD1, RIPK2, IRF3, KBTBD12, ECT2L, IGF2BP2-AS1, SDC2, APOC2,
PIGX, BLACE, PFAS, BLNK, KCNK3, AURKC, CSK, SF3B2, SNX24, SWAP70, FNDC9, NACA, TIMELESS, ADAM19, PPP1R8, CBX1, ZSCAN4, TGFB2, LINGO3, MED21, ULBP1, CADM1, OCM, ARL16, SCARA5,
MTHFR, KATNAL2, TBC1D20, CALU, AMMECR1, ENTPD4, FLRT2, C12orf76, CHM, ZNF568, DPY19L1, ASCL4, ZNF404, CDC20, ARL6, NRG4, WDR83, CCDC61, SLC30A1, NMUR1, MRPS18A, GDF6, LZTR1, MED13, SPATA31H1,
FBXO46, ARID5A, HS3ST4, KCTD9, MEF2C, PGM1, SPATA12, SVOP, SDC3, SEMA3D, UGT2A1, CPNE5, USP20, VWC2L, SCIN, MAGEB5, CX3CR1, MCUB, SLC27A6, MYOZ1, ZBTB37, PARP1, CST3, WDR87, ENTPD1,
TLNRD1, LY75-CD302, CNN3, CCDC116, ALG14, LINC01559, TEAD3, CCDC122, CLPB, TMEM167B, GOLGA8A, CCT6B, VIPR1, SLC7A11, GPBP1, MTMR3, PLD5, TRIM71, MTRR, PPP1R14B, SOCS2, RPS5, ATAD2B, FBXO33, TBC1D3H,
NPSR1, PEAR1, NQO1, COQ10B, DIS3L, MAU2, ATL1, DCLRE1B, SCN1B, TSEN54, GBE1, FASN, CFAP36, NDRG1, MANSC1, NCOR1, TRDN, SPRYD4, COA5, PCID2, RNF123, PHC2, RPL41, SIRT3, NAP1L2,
TDRD5, OR5F1, SGIP1, PDZD4, BRD3, SLC25A17, WDR18, CRTC2, C5orf52, RHNO1, FCRL5, CDH8, IHH, TPP2, TDRKH, AVIL, MOB3C, BIN2, TRIM38, TMEM245, DNAH14, RPA1, CPLANE1, VHL, CNOT4,
FAM193A, USP29, SLC9A1, GNAS, PFKL, CRYGS, NDST3, ZNF117, LHB, LIPF, DLG2, CASS4, SCN4B, TUBD1, CCDC24, GUK1, CD1C, ALDH6A1, ADARB2, PPP1R2, COG4, KIDINS220, MORF4L1, AGMAT, HSPB1,
UCHL3, ZNF79, NAP1L3, DENND6A, CLDND1, FBXW5, MIDN, SYNPO2, IST1, PLA2G2A, ZNF791, H7C1X1, RAB5C, CMYA5, EIF4EBP3, PTPRD, PAN3, NHLRC2, YWHAG, ANK2, GAGE2C, CYP46A1, SPIRE1, PPWD1, MRFAP1,
SECTM1, ZNF263, VSTM2A, MID1, SECISBP2L, SLC16A7, FRMD1, CALM2, LNX1, ZNF341, GINS3, ITPK1, TYRP1, HPSE2, C10orf95, SERPINB12, LRRN4CL, REEP1, PRSS53, RSU1, SLC26A7, DLGAP2, NASP, EP300, CCL14,
LNPK, LSM10, NRAS, CLUH, NFXL1, CCR3, SPAST, ZNF836, ZNF776, SLC39A11, GCHFR, VCL, TP53AIP1, AKR7A2, GOLT1B, TLE1, RPF2, OIT3, ASPHD1, STX16, SRRM2, TOP6BL, CIB2, COL6A6, CES1,
SPG21, KIAA0825, ZBTB3, CCDC13, LIPN, SIRAL1, CLEC3A, IFT81, SCAF11, PPP1R12C, HDGFL3, DNAJB2, SLC6A20, A4D1Z2, SH3RF2, HSDL1, LSR, GFM2, RAB27A, LRRC69, EEF1E1, ACBD7, PALS1, CIITA, PEBP1,
PHLDA3, VPS18, RGS7BP, ARHGAP32, NPIPB7, CNIH2, NUP188, TOGARAM2, FBXL3, ZNF217, PC, TMEM150A, TAS2R14, IQCF5, NFE2, IRF5, CENPB, ZC3H3, ITGA8, GPRIN1, RGPD1, COQ3, CALML6, TTF1, CPOX,
SLC49A4, YPEL5, VMA21, HIVEP2, ZXDA, SLC26A11, CHST9, CMAS, RUNDC3A, IL22RA1, BPIFA1, CLYBL, PLBD1, ZNF300, CHEK1, MRPL37, HEMK1, BMP5, DUSP13B, SERBP1, ABHD14A-ACY1, CNTFR, BLMH, CDC50A, FMN2,
KIR3DX1, POLA2, ICA1L, PICALM, CCDC117, MOSPD1, PNMT, FCGR2A, NRG1, CDKL5, GTF3A, RCC1L, CD2AP, TIGD6, TCN2, NAP1L1, RAB17, SMPD4, LTF, TTC19, CACNB1, UBE2M, CYB561, CSF3, PSG6,
ACTG1, XPO6, CNOT11, NOC4L, UBE2R2, HMGB1, OR6T1, CXCL14, STARD6, PTPN21, NPW, ZFYVE1, SCN1A, XYLT1, PHLDA1, STK11IP, SHANK3, MNX1, TLR4, OFD1, PLEKHA3, EFTUD2, LINC03122, ERC1, SREBF2,
PRKD1, LOC100506127, RPL18A, MRPL51, I3L0A6, KAT5, IFNA7, ATXN2L, DGKH, DUSP18, ARF6, MFAP2, APBB1IP, FRA10AC1, KLF17, UBFD1, AP3D1, ABHD16B, SAMTOR, PTPRS, SLC66A1LP, CAP1, NSMAF, KCTD19, CPNE8,
MMRN2, DHRS7C, TGM4, ZNF44, ZNF17, PITX3, FN3KRP, CHD5, NFE2L1, CSDE1, CXCR4, MERTK, SPRED1, LINC02692, PLK3, CUL4B, AR, PMFBP1, AARD, PISD, ZNF638, ASPHD2, MRRF, PCDH11Y, CCDC97,
IGF2BP2, LOXL1, IFI44L, ZNF83, BBS5, RGS17, FYN, HTRA2, IQSEC2, MYT1, PPP1R12A, TATDN3, UTP11, ARHGAP24, ENKD1, RILPL1, UBP1, KCNC3, SRSF1, DBI, FHL1, NATD1, MYO1F, DHX33, MBNL1,
KCNE5, TAF1L, ZNF185, Q9H3C3, ZRANB3, BCL2L12, NICN1, AP5S1, GOLGA8Q, PRKRA, RPP21, SMOC1, GIMAP7, EIF4EBP1, AIDA, AMZ2, YS003, EPHA4, FGFR4, AKR7A3, SVIP, NPPC, CEP164, GADD45GIP1, CCDC102A,
STARD7, ING5, CPNE7, MYO1A, SLC4A4, SMG5, SELENOO, CTNNA3, ERN2, ESR1, GIMAP8, DVL2, MS4A3, PANK4, EIPR1, ROM1, C9orf40, MT-ND2, KIF1A, ZNF346, GJD4, ITPKC, PBLD, MOGAT3, B4GALT7,
FCN2, PSME3IP1, PDLIM5, GATM, CRELD1, TRIM3, TNFSF12, GPR88, SGCD, MMP28, IL5RA, EMC7, SNX22, VSTM1, EEIG1, GAGE13, TRIP11, RNF8, POU2AF3, TBK1, OTX2, MMP2, AP3S2, STX18, YP021,
H2BC1, ST8SIA6, MSRA, PHLDB3, LINC02872, TNFAIP2, C14orf39, S100P, LCA5, LURAP1, FMO1, ATP5F1C, RFPL3S, TGFA, RBPMS, PHF14, PJA1, SDK1, LRRC10, CTNNA1, EXTL2, PSTK, TMEM70, STAT5B, SAXO1,
ZBTB45, SPATA19, TMEM201, FASTK, IYD, TACC3, ZNF845, NXPE2, RHOU, ORMDL1, FOXN2, DNAJC28, UIMC1, TNFRSF10A, ABRAXAS2, TMEM127, TSHZ3, KLK11, NIPSNAP1, CFAP69, EIF3L, OSGEP, NUDT4, SNRNP200, MEF2A,
TRMT10A, NR4A3, USP42, LINC01599, STAU2, KLF13, EIF4G1, H6PD, TESMIN, P2RY4, RPS4X, GSX1, ZNF554, LMBRD2, RMND5A, UQCC5, DST, FPR1, PPP1CB, IDUA, TTLL5, TAC3, MRPL9, ZNF852, AIM2,
CCL20, FBXO25, RTL3, ZEB2, SLC25A37, FMO4, GBGT1, HOOK1, OXCT2, CEP78, RPAP3, COPZ2, RASA3, PLAUR, PSAPL1, KDSR, GADD45B, TRPC1, NPY1R, MTMR10, CD5, RNASEK, CFAP57, EFNA1, GNG4,
COX5A, GRIN2A, TSPYL1, HSP90AA1, SYNDIG1L, SHC2, C11orf91, MAPK14, ZNF439, MYH14, HELZ2, OR2V2, HDAC1, HCK, MARCHF10, HBS1L, CDH11, POLR1C, ZDHHC3, PCDHB5, TENT5D, PALM3, OR10S1, SIRT5, QPCT,
ARHGAP28, TMSB4X, PIGU, TAOK1, ATG10, BTLA, C22orf23, LOC100996584, RPL29, INSR, UXS1, FSD1, ANKEF1, NOP56, PYY, TRIM16L, SUCLG2, TMEM243, LPGAT1, ACSF3, HSPA12B, UBE2V2, SLC38A4, TARS2, FBP2,
ARK2N, CALCOCO2, IFT22, CALML4, CATSPERQ, DUT, KCNC4, CPLX4, TEAD4, SFXN1, SACK1D, ZNF587, HMGN1, OR4K15, NOS3, REDIC1, LIMS1, TIMM8A, TDP1, CHKA, CD101, AKAP13, KCNJ10, WDR46, ART4,
NTRK1, MED23, MYO5B, AGAP4, ARID3B, SLC22A5, GPR35, CD68, MX2, CHORDC1, SUV39H1, INTS11, CNGA1, FGF13, BTC, OSBPL1A, AK4, ECHDC3, HJV, GPT, SPANXB1, ANAPC5, MPHOSPH10, MISO1, LINC01548,
CYP2A13, ARNT2, OGFRL1, SLC9D1, DDHD1, NDC1, VPS9D1, ZXDC, ZNF396, AFG2A, DUSP10, CCDC142, CDK6, SLC35F2, PTCH2, HYOU1, CA3, GCSAM, DAGLB, TDRD7, SLC4A1AP, TIMM44, ENTREP3, DNASE1L1, NR1I2,
NIPBL, COMMD6, MAP3K8, THEM6, RCSD1, KCNA10, DAB2IP, LRIG1, CDADC1, MYLK3, NYAP1, LRR1, PDCD2L, PEX3, USP17L21, NPTXR, SLC41A3, CELSR2, ZKSCAN1, NECAP2, ZBTB17, LOC100132247, TAGLN2, AP1S2, MAPKBP1,
LRRC63, MAPK6, CCDC22, TIGD7, CLDN6, MRPL21, VEGFA, XK, LINC01556, PGK1, TRAT1, CDNF, GGTLC2, ZNF471, H2BC5, LTB4R, WIPF2, MKLN1, PDGFA, NSG2, TYRO3, ZSCAN9, SACK1H, RFT1, TEX29,
CNOT10, NOP2, SSMEM1, PKNOX2, KIF26B, AKAP3, TLE4, CYP2W1, FAM114A2, COXFA4, PAPSS1, GAL, LMNB1, AKR1D1, SMARCA1, DUSP14, DMAP1, TRIM8, RAP1GAP, TEDC2, CST1, ZNF473, ADAM7, YTHDF2, CENPF,
RELN, RPL39, STOX1, SLC13A4, KRT33A, SLC61A1, CD83, HYDIN, CSKMT, AHCYL1, CD84, DIABLO, NUPR1, CALD1, SPDL1, PLCB2, SELENOK, DSCC1, MINDY1, ACADM, AFF3, C19orf48P, AANAT, TEKTIP1, CTSD,
CDC6, RFFL, ODAD3, ITGAM, FMNL2, MTM1, RAB5A, SCAMP5, SDHAF1, FAM76B, ATP5MC2, KIF17, GARNL3, SLAIN1, CSGALNACT1, RBAK, TCAP, KIRREL3, LNPEP, C1QTNF9, SUGP1, NTF3, ANO7, LRRIQ3, ITPR2,
CMC4, P2RX2, IFIT1, IGSF9B, FAM110B, MASP2, RPS15, RBM17, EBF4, MRPS10, SDHB, TEKTL1, HK3, MRPS34, CTU2, INPP4B, SF3B4, NUDT12, A8MW02, SLC35F1, IL21R, DIS3L2, PLA2G4A, PSMD14, TMEM86A,
NOL11, ZNF7, ZNF395, NAA20, LGALS3BP, HTRA3, SSR4, PRAF2, CDPF1, SLC35F5, PPAT, KMT2A, GCAT, ESPNL, NBN, PPP1R15B, PPA1, EPHB3, GPR39, LIPJ, BTBD8, SPTSSA, KRT7, COL22A1, NUDT17,
AXDND1, PRR20E, ALDH2, ACHE, JAK2, ETV4, PROSER3, TOP2B, GPR150, MS4A14, TRIM44, BOLA3, HSH2D, GTF3C6, ADISSP, MED10, SOSTDC1, NALCN, WWP1, CRIP1, PODXL2, RPUSD4, THBS3, MGP, ELMO1,
CDC50B, TNFRSF9, LRATD2, DGKQ, RAB27B, CLIC1, TSLIG3C, GPR157, COL5A2, POLK, GPR78, ZNF662, OR6C6, SLC43A2, UBL3, FADS6, MGST1, FSD1L, FITM1, RBMX2, NSD1, NXPH2, PCDH10, ARHGEF37, MCTP2,
CCDC112, ARMC2, PRSS22, PDGFD, ZNF701, TUBA1B, AP2A1, MRPS35, ATXN7, LAMTOR4, TRAF6, LRCH4, SLC2A6, P4HTM, FKBP14, TLR7, CPVL, ANKRD40, HES3, MAMSTR, PRAMEF8, MCM6, NADK, PRKG1, NDUFS8,
ALDH8A1, HNRNPUL2, GRAMD4, NXPE4, ACTC1, TOLLIP, GCM1, SLC2A3, AKR1B15, CCDC125, ALOX15B, FBXW4, H2BW1, EXOSC7, ZC2HC1B, SIMC1, REG3A, AADAC, ABI3BP, H1-5, SPARCL1, GTF2A1, RTN4RL1, PROM2, Q8NAS8,
ABCF1, FAM229B, TFF2, RGL4, ZDHHC11B, CLDN3, SMYD2, MIGA1, ANKRA2, MAN2B2, FAM161A, CXCL16, ZNF620, PODXL, CYGB, CAND2, EDARADD, SEM1, ZIC4, ADAMTS6, ARHGAP36, COL15A1, CLEC18C, CD44, PCDHB3,
THSD1, TMEM255A, CPN2, MYL11, FAM43A, NKD2, LINC01565, PKP2, AXIN2, ST3GAL2, LRTM1, ZNF583, RGS6, SRGAP1, VTI1A, ZDHHC18, MAP3K2, GTF2E2, ATP2B4, ALDH3A1, RAB3GAP2, TGIF1, ADIPOR1, INPP1, ABT1,
HNRNPH1, ELF3, ABHD13, PTPRE, DNAJB1, PKIB, HSPA4L, CYP3A5, TLCD5, PRSS27, TFAP2C, MAGEB16, PDPR, BMF, CCDC83, CIMIP2C, RGPD6, ADGRD2, GTF3C1, PIWIL4, COL4A2, ULBP2, SLC1A3, TUT4, CEP68,
EREG, PTPRG, TONSL, FAM76A, TFAM, SLC4A3, YME1L1, DHX36, PROX2, ERH, MAP3K11, ADAMTS18, DEFB124, EHMT2, MUC1, TSACC, PWP1, MYO1H, FJX1, PAQR3, GNPTG, VWC2, EXD1, CIROZ, HEATR1,
P2RX3, PBDC1, KIF24, CPD, VPS29, ACR, IFI6, NAALAD2, FSTL3, SLC35E3, ZNF569, PDE4A, CATSPERG, GPC1, DNAJB14, SLC36A4, VGLL4, RAB29, RPL3L, KBTBD8, RIC8B, OSBP, SCGB1D2, GMFG, KATNB1,
ZNF248, ZBP1, SMARCAD1, SALL1, EGR4, WDPCP, MAPT, USP17L10, LRP12, KCNK17, MARVELD3, XRN1, ADAMTS10, ACTA1, TBXAS1, NUMA1, CCDC185, RARS1, SLC7A7, SETDB1, ANKRD36C, JPH4, LHX5, UBE2J1, NPAS2,
C1RL, CASTOR2, H2BC12, TNC, LSP1, ZFAND5, ABCC4, RP1-241P17, NR3C1, GRXCR1, FNTA, RCE1, MRGPRE, FGF14, MYOC, NNMT, RBM42, TLE6, NUP160, PRDX1, NUMB, PPTC7, BUB1B, GRIK3, SLC35A1,
GCC1, SFR1, TP53RK, UBN2, GATAD2A, MSL1, SLC5A1, JADE3, RIPOR1, PCYOX1, ANKRD55, OR5V1, NRBP1, HSCB, ERBB3, ZNF692, SLFN5, MYO16, RRP9, ACSM5, TMEM80, OLFML2B, CDC42, PPP2R1A, PRDM1,
LAMTOR1, LRIG2, AJM1, BST1, ACO2, OR4C3, IGF2R, TMC1, GLMN, FNBP1, PIM3, SMO, RYR3, SYS1, CDK15, E9PBC9, ZNF800, CDS1, NPPB, UBE2T, MLLT1, GABRB1, IFITM3, FAF2, PIP5K1C,
MYOD1, TUBB3, TLR1, CCZ1, DBF4, ZNF287, CEP76, NRG2, STPG4, CASZ1, CHGA, GEMIN4, ZHX1, FCSK, GNB4, SARDH, NIPSNAP2, DDX47, LMCD1, SH3PXD2A, MBD4, ZKSCAN5, LRP1, SLC67A2, EHD4,
MSANTD3-TMEFF1, NOLC1, DUSP1, LAX1, ATG4A, SH2D4B, VPS41, PHETA2, NUDT5, DERL1, FBLN1, SERPINF2, NCS1, PPDPFL, NECAB1, ZUP1, PROKR2, IGSF11, RASA4B, FCGR3B, CXCL1, HS2ST1, KLHL18, NCSTN, NID1,
DCAF4L2, ZNF616, ZNF821, PELP1, RNF144B, RMP64, C11orf71, MAB21L3, ZBTB49, SOCS4, F2Z352, COBLL1, ZHX2, ZNF793, SHOC1, CACUL1, PTPN22, EFHC1, SPRYD3, RPS25, PTGDS, SCARF1, DLST, OR5AU1, NR1H3,
F2Z313, UBE2Q2, SHISA5, MYCN, OR2C3, ZNF778, HS6ST2, TCOF1, RPL22L1, SUCO, LINC02691, IQUB, CABP4, CFL2, RBM46, ANAPC13, ENO2, APOBR, HNRNPF, KBTBD4, SDR16C5, FAS, UBXN2B, RNF181, ENPEP,
PTTG1IP, TOM1, BSCL2, SLC41A1, ARID1B, PSCA, LHX6, MYOF, MTDH, INCENP, CCDC120, SLC6A11, C4B, NKX3-1, PIERCE1, DEF8, PRR11, VAPB, CIMIP6, POMT1, CSDC2, SEPTIN5, CROCC, ZNF446, ARPC5L,
TLE3, FIRRM, CEP126, RAPH1, CFAP210, NECTIN3, CD302, SPIN4, PDGFC, FBLN2, RNF128, TMPRSS5, JUNB, CCL28, BOD1L1, GOLGA1, SLC29A4, SRSF7, POLR2L, RBM41, SAMHD1, MYO9A, SELPLG, CYREN, SPA17,
SMPD3, CHN2, KIAA0232, EPS8L1, CAPN12, PARP9, CR1, PLEKHG2, H2AC8, CHAC2, ZNF594, TDRD15, PRRC2C, KIAA1614, FAHD1, PEA15, VPS35L, NSUN2, NMS, KCNH6, ANKRD50, TK2, WNT8B, LEMD2, RMDN2,
TMEM181, SPTAN1, ABCC9, PER1, FAM27B, DCTN5, IQSEC3, NKRF, FBXL6, TMEM186, SSR1, GRHL2, NCLN, ZNF880, CTNNBIP1, DAZ2, C12orf42, HPX, CLPX, HNRNPA2B1, SLC35E2B, IP6K1, ZNF226, RABL2A, EFS,
BPIFC, OCLN, RNF41, SMS, SPX, MAP1LC3B, RPS4Y2, TSNARE1, AACS, SPMIP9, ERG28, OXER1, CHODL, TOR4A, DCUN1D4, KHK, PAM, DNASE2, CCDC183, PTCD3, SLC22A2, CMC1, H2AC1, KLC1, CYP2J2,
ZNF365, CFDP1, SSNA1, KRTAP2-1, NAIF1, AQP8, NTS, MARK1, XPA, GJB5, LGALS9C, AGPAT5, KRT40, BYSL, ABCC12, DDHD2, KIFC2, PMVK, SKA3, IFNA2, MUCL3, SLC10A1, LPCAT2, NOTCH2NLA, CCNY,
TTC7A, INO80, C6orf89, PLEKHH3, GMCL1, NLRP5, LMNA, METTL4, INTS10, RRS1, PNKD, GIGYF2, SH3YL1, CTBS, EFCC1, PDGFRA, VWDE, TRARG1, POFUT2, XRN2, NXT2, GP5, FOXP1, USP37, SLC4A7,
FBXO4, CYP11A1, SMARCD1, LHFPL5, RLIG1, CGB2, MVD, TEF, HES6, OTOP1, FOXD2, DYNLT1, GRAMD2B, CHP1, ABCA1, ELOA, MTCH1, DEGS1, ANGPTL5, TBCCD1, TNK1, XPO5, ALKBH7, LIPE, TBL1X,
ESYT2, ORAI1, PIP4P1, HECW1, MIX23, GTF2H2C, SEMA4B, SATL1, OR11H4, E2F6, TNFRSF4, NOL10, ANKRD33B, GTF3C5, NAA35, PYROXD1, ZSCAN30, XPO7, MAGED4B, BMS1, UXT, ITGB8, MMP8, PRDM6, EIF1B,
SMOX, SLC25A48, TCIM, GLT1D1, OSER1, ADCY8, PIRT, TST, DCK, IL25, SMARCA4, ST6GAL2, NTAQ1, PSD3, MRS2, THOP1, SNN, SH2B1, METTL14, TTL, PLCB3, RAB4B, UBE2F, MAPRE3, THAP8,
DNAH6, EMC3, ST3GAL1, DNAH7, PJA2, MRPL22, ATP5MG, LUC7L2, PDXDC1, ZNF555, LCK, TRPM4, RPS6KA3, RPUSD1, PPFIA3, CAVIN1, EPN1, MZF1, LBX1, B8ZZR3, DUSP12, ELK3, WDR19, HINT3, DKFZP667F0711,
SEMA4A, ZNF805, PTMS, GALNT8, KAT2B, DKK2, RTEL1-TNFRSF6B, FAM161B, CNTLN, SRC, PDZK1IP1, PAXX, FAM135A, DCAF7, C16orf46, GTPBP2, IKBIP, ERVFRD-1, EPS8, SUPT20H, ECHDC1, RAPGEF4, POLRMT, BCL6, ALOX5,
MPHOSPH9, TFAP2D, MMD2, DOK3, ATRNL1, ATOSA, CFAP251, PDLIM1, ZBTB7A, DCLRE1C, RUNDC3B, CD28, SLC44A2, WAS, CNN1, KLHL20, CD4, KLHL26, FBXO6, CCNB2, TRO, FNDC11, PIF1, TOPAZ1, IQCH,
NAXE, INPP5E, PABPN1, ZBED4, S1PR1, TRAF7, MAFG, BMP3, RAD51D, ENPP2, CCDC71, CMTM8, FBXO38, ST6GAL1, FAXDC2, SMYD5, NADSYN1, SH2D4A, CRIPTO, MMP3, RPS27L, HSD11B1L, WDR53, FOXN1, MAZ,
TMBIM1, QARS, AGPS, WBP4, LILRB2, FGF10, PDCL2, ASPDH, PHLPP1, DAPP1, HLA-DRB5, C3orf36, ELP5, NOSIP, CA2, OR5T2, CST7, LIG3, TMEM14B, CLRN2, CHD7, CACNA1B, PITPNM3, ZNF205, STX4,
NKD1, MYB, AUH, OTUD3, ZNF70, SYT9, DTL, SLCO3A1, FOXJ2, PDIA5, ADORA3, CHRD, DNAJB6, LTBP1, ACYP2, LIMD1, TAF5L, ARMC10, HDAC6, HSD17B14, DISP1, PPP2R3A, CRYZ, ELF4, PLA2G1B,
DENND4C, ZIC1, KCNJ6, ADO, KRABD4, PCSK2, RAI14, SPTLC3, ARB2A, GFUS, CBX6, ASCC2, EFCAB14, GPATCH1, ENOX1, GJA4, DNAH3, GABPA, ADGRF5, FER1L6, LAMA3, POMK, RRAGA, C4orf46, TRIM5,
MSH4, SUSD1, PCDH8, SNHG32, HAUS8, SCAMP2, UBE3A, ARMC7, CIDEB, PRDX3, GABRP, NEIL1, JMJD8, CAMK1G, CDK11A, SMARCC2, Q9P1L5, MAB21L4, SHROOM4, USP10, OGN, ZNF683, PAX4, PTPN11, ENOPH1,
TAF11, ZC3H10, CINP, MAG, PFN4, CD14, RINL, HOXD12, AIFM3, GC, EXOC3, BIK, ZNF93, PLP2, M1AP, NCBP1, DALRD3, DECR1, SEPHS2, RPUSD3, CNTNAP3, LIG4, SCRIB, INVS, RNF223,
EAF2, PDRG1, TMEM97, RPS20, HTR7, GUCY2F, COL9A2, NF2, EVA1C, GGA1, TPD52L2, HAUS5, UBE2Q1, PLEKHA5, PML, CPSF7, YY1, TGM2, GAS7, FAT3, PHF1, YARS2, ZMPSTE24, DLD, B3GNT9,
ABCC10, KDM3A, KRT15, SCOC, AC026703, ENAH, PHKG2, DYNLT2B, THBS2, TSHZ2, SLC16A12, USP44, KIT, MYH7, GABRB3, TBC1D15, ZBED8, CYTH4, CXCR6, OSGEPL1, LRRC8B, TTI2, CCN1, KLHDC9, TAPT1,
ENTPD2, BMP2, ADGRB2, SHCBP1, PTBP1, PIP5K1B, GBP3, ADAM20, DDX20, TACO1, FDXR, S100A8, GALR3, KPNA5, SELENOI, ADAM9, OPN3, STX1A, CLBA1, MYOT, BAP1, UNC5D, ACACA, TRIM66, YEATS4,
LRRC26, LMX1A, RBBP4, ZMAT5, POSTN, LSM2, SRGAP3, IER5, MYCBP2, SLC26A1, CCSER2, DSG2, ZYG11A, HMGN5, WDTC1, C2orf76, ROR1, KATNAL1, FKBP1C, RNF19A, CDX2, SPECC1, DOP1A, UBR1, ACKR4,
ETS1, SSBP3, THOC3, LMBRD1, ID3, PIM2, TRAPPC10, IRS4, RINT1, MAEA, REM2, GKN2, PCNP, LIN7B, TPM4, SLC24A1, CLK2, SHISA2, PALD1, ZNF484, ACTN2, TEX22, ARMH3, NAT14, TRIM22,
ZNF490, GMIP, ACTA2, EPHA5, XKR9, CASC3, GALNT6, GREM1, SNAP25, SOWAHC, GFI1, RBP1, ANO8, SPIN3, MAF, MCAT, CRACR2A, GSTK1, COX10, FBF1, CNTN1, RHBDD1, BRS3, R3HCC1, PCDHB4,
TMEM175, C11orf65, NRCAM, PATL2, NCAPD2, DHX15, CDC25C, SYNJ2BP, CYP2B6, SNTB2, HAND1, ANXA1, IGHMBP2, SACM1L, AP4M1, VCP, TMEM88, STMN2, SH3BGRL2, DCUN1D1, ARMC9, HELZ, H2AZ2, MTIF3, ALDH1L1,
RRP15, SPAG9, PHF10, COPG1, AMOT, DRD1, TIMM10, ACBD3, SLC10A7, CCDC163, QSOX1, UBXN1, CD93, TUBB8, SMAD1, KIAA1328, HIGD2A, CAMK2A, TIAL1, CDH12, CEP97, ZFP36, FAF1, KRAS, BLTP1,
PRP4K, TMC5, GRIN1, BRD9, CEP120, UNC93A, EIF4E3, ZNF382, GINS4, SLC4A11, COQ5, CDK4, C15orf62, ATXN3L, CCNB1, PLIN1, GPR149, HTATSF1, CDIN1, DBN1, SLC10A2, DEFB1, GPR179, EGLN1, UBE2G1,
MKX, SDHD, BCAS4, CIMIP2A, JPH3, ZCCHC9, H7C4H0, ATP5PO, AP4S1, PIANP, WDR73, MORC2, ECM1, XKR3, SLC25A6, RTN3, CHRDL1, GSAP, NOL4L, ANKRD27, KLKB1, P4HA1, INHBB, DMWD, CBS,
KLHL28, AP1S3, FGFR1, C1orf198, UNC119B, NDRG4, DMTN, BAAT, PSMC6, CACNA2D3, DZIP3, LTB4R2, HGH1, PSMC2, CRLS1, OOSP2, ASXL3, MFGE8, HAPSTR1, ZNF45, DOCK11, RANBP17, WDR11, MBD6, SLC1A7,
KLRC1, U2AF1L4, UAP1L1, SLC2A5, FNDC7, AVEN, NEK11, FOXA3, SYNE1, COPG2, ADAM23, IDH3G, CDIP1, ZNF304, H3-3A, WFDC9, NSG1, ZNF114, TTLL7, ANK3, SLC35F3, TAF13, TSPAN12, CD300LF, WARS1,
VIM, NTAN1, LRRTM1, RANBP6, RNASEH1, PAWR, MXD3, SLC38A12, SRL, ABLIM3, PHC3, YA011, SLC13A5, GJC1, PRKCG, TNFSF18, GPR161, SFRP4, CST4, CTCF, CITED4, MYNN, GLRB, PFKM, RPL5,
ZBTB2, MAPK13, MUC12, CPT1A, KLRG2, STARD3NL, GPALPP1, LRFN5, PVALB, APOL5, PNLIPRP1, TEX15, MMRN1, ADAMTS5, MICOS10, MORN1, COL10A1, RBM7, KLF5, CLDN12, MCPH1, ADGRF2P, SLC23A2, ALK, TCL1B,
GLS, RAB3IL1, CD300LD-AS1, SLC39A2, GSTA3, DMBX1, XPO4, GNL1, ZMYND11, PCCB, SGF29, RPL38, C2CD2L, XRCC3, ZNF575, FAM156A, POLD4, SYNDIG1, HPS3, OAZ1, B3GALT6, STYXL2, SLC71A2, SLC26A8, RBM19,
ZNF785, SCGB3A2, NRK, GATA2, ARHGAP29, CABP1, RPL13A, TMEM63B, MYDGF, ZNF563, ELP2, DNAH1, BDP1, SCPEP1, GAB2, C12orf60, ABHD2, AGBL5, PACSIN3, SFXN2, BRCA2, HPS4, CXADR, TPH1, TARBP2,
GPD1, RNASE4, PHF5A, LRRC75A, POPDC3, TBC1D24, CDC37, DDX52, TFDP1, UNC13D, FBN3, METTL27, LCN2, PIGZ, BUB3, APOF, BCL2L11, EIF3E, CCDC136, INSIG1, RADX, ART1, DLGAP4, DHRS7B, TEX9,
TERB2, SYCP2, RPAP1, BSX, SUPT7L, PARK7, GTF2H3, PCDHB7, GLDN, PROK2, CFAP144, POLR2I, UBALD2, FCRL1, PI16, MRPL47, TM4SF18, PALM2AKAP2, DSCR4, GTSE1, KLHL15, FMR1NB, TPMT, ASIC2, TJAP1,
ARHGEF3, DDR2, EVA1B, CPLANE2, WASHC4, SV2C, MRPL40, ZC2HC1C, UBE2QL1, NELFB, DKK1, GATC, SACS, AGR3, ZNF124, SCN3A, EPCAM, ZDHHC14, ATP1A1, PRM1, DDX10, ANKRD13D, DDRGK1, GALNT10, AASDH,
MARCHF5, NFE2L2, WASHC2A, AJUBA, SPNS1, CACNA2D1, RAB42, GTPBP4, TMEM177, CD276, SLC35D4, PCDHGC4, LARP4B, POLB, SETX, AFG2B, MRPL19, PSMA6, UBASH3B, ZNF177, KLHL17, C17orf75, AKAP8, DDIT3, MACF1,
CHSY1, LRRC61, BCL7C, SPG7, RBBP8, AXIN1, CTNS, RCCD1, TBX15, NTMT1, SMIM15, GGACT, OCM2, LYSMD3, LRRC3B, SP100, CFAP97, CLNS1A, C2orf80, PLIN4, TRIM74, HHLA2, ACAD10, ELAPOR2, CTAGE1,
ZNF646, BAZ2A, IVD, PROC, GBP1, CA9, APMAP, KAZN, EFHD1, RAET1E, LRP5, KCNAB2, ARID1A, FLII, TNPO2, PCBD2, ZNF664, ITPR1, UBE2E3, SHE, SPRY1, TBX21, YTHDC2, LONP2, AARS2,
EFHC2, PTK7, WDR36, NAB1, MINK1, JDP2, HNRNPA1, LSMEM2, GPAM, EXOSC4, HSPA6, PHACTR4, H7BYB4, FANCA, PLA2G3, KNG1, HEBP2, KLHL13, RPS8, BHLHA15, BRINP3, ACVR2A, PLA2G7, DOCK10, GPT2,
PDZD8, GDPD1, KIF13A, GPR180, PIAS2, ANKMY2, FAR1, FBXO43, MYH6, RNFT2, RCHY1, COMMD1, BTBD7, CIBAR1, DDTL, LRRC8E, IL27RA, SLC1A5, NUP35, RFPL4A, GALNT7, KANSL1L, CHAF1A, ANXA9, NAGLU

Gene set: Stomach
